Set: yc-1 CTD 00003160
Species: Homo sapiens
Database: Enrichr library DSigDB
Set type: genes related to a drug: targets, kinase assay hits, perturbation signatures and literature links
Resource: http://tanlab.ucdenver.edu/DSigDB/DSigDBv1.0/

Genes (33):
ABCB1, ALOX15, BAX, BAZ2B, BCL2, BID, CASP3, CBX1, CD36, CYCS, CYP1A2, CYP2C9, CYP3A4, EHMT2, EPO, GFER, GMNN, GUCY1A1, GUCY1B1, HIF1A, HSD17B10, MAPK8, MPHOSPH8, NFKB1, NMBR,
PRKG1, RGS4, SELE, SMAD3, TDP1, TJP1, TP53, VEGFA
